Pneumonia due to Gram negative bacteria
Homo sapiens, DisGeNET, all sources

UMLS: C0854248
Class: Disease or Syndrome

Score below 0.1, mostly text-mined (9):
TLR4, CD44, F2R, KNG1, PLG, NBEAL2, HDAC7, IL36G, HAMP
